# GOBP_POSITIVE_REGULATION_OF_STEROID_HORMONE_BIOSYNTHETIC_PROCESS

Organism: Mus musculus
Source: MSigDB 2026.2.Mm, GO biological process

positive regulation of steroid hormone biosynthetic process

Members (12):
Bmp6, Cyp17a1, Dab2, Gh, Igf1, Igf1r, Igf2, Mc2r, Nr5a2, Pomc, Por, Wnt4

Exact source: GO:0090031
